Transcription factor: Dnmt3a (DNA methyltransferase 3A)
Species: Mus musculus
Database: TFLink, small-scale evidence

Targets (8):
- Dpp6 (dipeptidylpeptidase 6): chromatin immunoprecipitation assay, inferred by curator [GTRD, TRRUST]; PMID 27924024, 29087512, 23409053
- Ifng (interferon gamma): inferred by curator [TRRUST]; PMID 16724115, 29087512
- Mdm2 (MDM2 proto-oncogene): chromatin immunoprecipitation assay, inferred by curator [GTRD, TRRUST]; PMID 22733537, 29087512, 27924024
- Mt1 (metallothionein 1): inferred by curator [TRRUST]; PMID 12417732, 29087512
- Nanog (Nanog homeobox): inferred by curator [TRRUST]; PMID 17938196, 29087512
- Pou5f1 (POU domain, class 5, transcription factor 1): chromatin immunoprecipitation assay, inferred by curator [GTRD, TRRUST]; PMID 17938196, 29087512, 27924024
- Rb1 (RB transcriptional corepressor 1): chromatin immunoprecipitation assay, inferred by curator [GTRD, TRRUST]; PMID 22733537, 29087512, 27924024
- Vtn (vitronectin): chromatin immunoprecipitation assay, inferred by curator [GTRD, TRRUST]; PMID 27924024, 29087512, 21262766, 17579209
